Organism: Homo sapiens
Source: ChEA3, ARCHS4 co-expression library
Content: the 300 genes whose expression follows the factor's most closely across public RNA-seq samples

Co-expressed genes (300):
PBX3, SLC17A6, NREP, NOVA1, TUBA1A, CELF4, STMN1, NEGR1, PKIA, KLLN, GSTA4, ZNF414, CDH18, SLITRK5, ELAVL2, MLLT11, EBF3, ACVR2A, TUBB2B, FNBP1L, GNG2, PCDHB1, KLHL1, RUNX1T1, SYT14,
CADM1, RUFY3, ASXL3, CRMP1, ST8SIA2, ZBTB8B, FZD3, MAGI2, STMN2, GDPGP1, PGBD4, PBX1, DPYSL5, SHOX, EBF1, BLCAP, MAP2, GPR85, WDR1, RPSAP48, REEP1, PAK3, ZNF713, LRRC49, NEUROD1,
RNF150, ZNF891, ZNF382, ZC2HC1A, ZBTB20, XKR4, ISY1-RAB43, ATAT1, INA, U2AF2, SZRD1, GAP43, ACTL6B, BEX1, GANAB, TTC3, CA5A, SCN3A, APH1A, FAM221A, MARVELD2, DAW1, PLEKHA3, DAAM1, FOXA2,
NPFFR1, RALYL, CXXC4, MARCHF6, MOGS, UPF1, ZDHHC15, BTBD7P1, RGS17, BCDIN3D, SLITRK1, EIF4H, SSBP2, NACC1, BROX, MGAT4C, POU3F4, RAB3C, TUBB3, CALB2, EIF4G1, STMN4, KCNJ6, NOP9, ELAVL4,
SUZ12P1, USP27X, KIR3DX1, NMTRS-TGA3-1, IGHD1-1, IGHD1-14, IGHD1-20, IGHD1-26, IGHD1-7, IGHD1OR15-1A, IGHD1OR15-1B, IGHD2-21, IGHD4-11, IGHD4-17, IGHD4-23, IGHD4-4, IGHD4OR15-4A, IGHD4OR15-4B, IGHD5-12, IGHD5-18, IGHD5-24, IGHD5-5, IGHD5OR15-5A, IGHD5OR15-5B, IGHD6-13,
IGHD6-19, IGHD6-25, IGHD6-6, IGHD7-27, IGHVIII-22-2, TRBD1, TRDD1, TRDD2, TRDD3, TRIM60P10Y, ELOCP4, FLII, HNRNPA1P54, IGHD3OR15-3A, IGHD3OR15-3B, TSPY21P, ZNF793, ELOCP13, KRTAP5-14P, MCF2L2, GPM6A, YWHAEP2, FAXC, PPP6R1, CYB5AP5,
SMG5, TAGLN3, TSPY16P, CSRNP3, TRIM72, MTND3P3, NCAM1, ELOCP9, CFAP69, RPL12, HDGF, ZBTB8A, PCDHA4, ZDHHC5, IGHD2OR15-2A, IGHD2OR15-2B, SENP7, ADGRL3, MTHFD2P1, MYH9, CELF5, TKT, CDY8P, GPC2, MORN4,
SCUBE1, ZNF626, EMX2, PRKCSH, SPATA17, SLITRK4, ICA1L, RAB1B, PDE11A, CAPNS1, ZFHX4, INPPL1, FAM227A, TMSB15A, ZNF557, MTND3P20, GPR137C, SLC7A14, KIAA0408, CCDC122, ZNF66, ERCC4, RAB35, NELFB, DRAXIN,
NOVA2, TRAF7, KIF6, GPLD1, SDF4, SERTAD4, PRPF19, PBX2, CEP170, FAM120A, NOL4, FAM76A, LRRC59, EN2, SEPTIN9, GCN1, NSG1, DAZAP1, MYT1L, KIF3A, TMEM35A, HNRNPL, CLASP2, P4HB, ATXN7L3,
NUCB1, ZNF333, ZSWIM1, MINK1, SMARCD2, SUPT6H, MAP1B, PDZD7, CEP41, BLTP2, MSANTD3-TMEFF1, ZNF506, CCDC90B, MAP3K13, AUTS2, DACH1, UBTFL11, FSTL5, SEC61A1, CHL1, SVOP, PPIL6, EIF3B, CSNK1G2, SOX4,
LIN52, LASP1, ERF, TCF23, TLN1, ELOCP10, ELOCP34, SANBR, IGKV2D-36, NSG2, PRRC2A, TPD52L2, TNRC6B, ACIN1, ACBD7, MAGED4, MSN, PTPA, ZFP14, ALG14, CDKL1, INTS1, FGF13, ZNF26, RTN1,
NUGGC, CHMP4B, ZNF70, UCHL1, CLUH, TMEM259, SBK1, TRIM13, THSD7A, SLC4A8, TRIM25, ZNF688, GTF2IRD2, ODF2L, SART1, CNPY1, SRP14, HTN1, OLA1P3, HNRNPUL1, AP4S1, ORC4, PKN1, PIAS2, OGFR

Transcription factor: FOXP2 (forkhead box P2)
